Organism: Rattus norvegicus
Source: miEAA, GO Annotations indirect mature

microRNAs (1):
- rno-miR-133a-3p

microRNA set: L-phenylalanine catabolic process (GO:0006559)
